# stereocilium maintenance (GO:0120045)

Organism: Homo sapiens
Source: miEAA, GO Annotations indirect mature

microRNAs (2):
- hsa-miR-615-3p
- hsa-miR-92a-3p
